Organism: Mus musculus
Source: CellMarker 2.0
Tissue: Pancreas
Condition: Spontaneous murine pancreatic tumor

Marker genes (1):
- Plvap (plasmalemma vesicle associated protein): experiment (PMID 35216965)

Cell type: Endothelial cell, Pancreas, Spontaneous murine pancreatic tumor
Cell Ontology: CL:0000115
Papers: Stromal HIF2 Regulates Immune Suppression in the Pancreatic Cancer Microenvironment. Gastroenterology 2022 (PMID 35216965)
